Borna disease virus-V: curated Gene Ontology annotations
Source: UniProt-GOA
Evidence codes: EXP inferred from experiment; IDA direct assay

exit of virus from host cell nucleus through nuclear pore (biological process, GO:0039675)
- P/X (Phosphoprotein): involved in, IDA PMID:12921991

symbiont-mediated arrest of host cell cycle during G2/M transition (biological process, GO:0039592)
- N (Nucleoprotein): involved in, IDA PMID:14512566

symbiont-mediated suppression of host NF-kappaB cascade (biological process, GO:0085034)
- N: involved in, IDA PMID:25733193

symbiont-mediated suppression of host apoptosis (biological process, GO:0033668)
- P/X: involved in, IDA PMID:23702035

host cell cytoplasm (cellular component, GO:0030430)
- M (Matrix protein): located in, IDA PMID:17079312
- N: located in, IDA PMID:11238866
- P/X: located in, EXP PMID:12829848; located in, EXP PMID:16414989

host cell mitochondrion (cellular component, GO:0033650)
- P/X: located in, IDA PMID:23702035; located in, EXP PMID:19211764; located in, EXP PMID:26700735

host cell nucleus (cellular component, GO:0042025)
- L (RNA-directed RNA polymerase L): located in, IDA PMID:12134049
- M: located in, IDA PMID:17079312
- N: located in, IDA PMID:11238866
- P/X: located in, EXP PMID:10756058; located in, EXP PMID:9811710; located in, EXP PMID:12829848

host cell plasma membrane (cellular component, GO:0020002)
- G (Envelope glycoprotein p57): located in, EXP PMID:9060684
